Organism: Homo sapiens
Source: Enrichr library PFOCR Pathways 2023
Set type: genes read from a pathway figure of a published paper
Resource: https://pfocr.wikipathways.org/

Genes (29):
- ALB (albumin)
- CAV1 (caveolin 1)
- CCL12
- CCL2 (C-C motif chemokine ligand 2)
- CEBPA (CCAAT enhancer binding protein alpha)
- CREB1 (cAMP responsive element binding protein 1)
- CREBBP (CREB binding lysine acetyltransferase)
- DDIT3 (DNA damage inducible transcript 3)
- E2F1 (E2F transcription factor 1)
- ETS1 (ETS proto-oncogene 1, transcription factor)
- FAS (Fas cell surface death receptor)
- FOS (Fos proto-oncogene, AP-1 transcription factor subunit)
- IL10 (interleukin 10)
- IL6 (interleukin 6)
- IRAK1 (interleukin 1 receptor associated kinase 1)
- IRF1 (interferon regulatory factor 1)
- JUN (Jun proto-oncogene, AP-1 transcription factor subunit)
- NFKB1 (nuclear factor kappa B subunit 1)
- NTF3 (neurotrophin 3)
- REL (REL proto-oncogene, NF-kB subunit)
- SP1 (Sp1 transcription factor)
- SP3 (Sp3 transcription factor)
- TGFB1 (transforming growth factor beta 1)
- TGFBR1 (transforming growth factor beta receptor 1)
- TLR4 (toll like receptor 4)
- TLR7 (toll like receptor 7)
- TLR9 (toll like receptor 9)
- TNF (tumor necrosis factor)
- TRAF6 (TNF receptor associated factor 6)

Set: PMC3816993 F2
Study: PMC3816993
